Organism: Canis lupus familiaris
Source: Gene Ontology annotations
Aspect: cellular component
Evidence codes: IEA electronic annotation

Genes annotated directly: located in, IEA (5):
- CCN1 (cellular communication network factor 1)
- CCN4 (cellular communication network factor 4)
- CCN5 (cellular communication network factor 5)
- CCN6 (cellular communication network factor 6)
- EMILIN1 (elastin microfibril interfacer 1)

Further genes annotated to more specific terms (29):
COL16A1 THBS2 COL6A2 THSD4 TGFBI MFAP2 EMILIN2 EFEMP2 FBN3 MATN1 MFAP5 FBN1 MMRN1 MATN3 ELN TNN FBLN2 LTBP3 HSPG2 LAMA1 ADGRE2 FBN2 FBLN1 EMILIN3 COL6A1
LTBP1 THBS3 THBS1 MFAP4

GO term: non-collagenous component of interstitial matrix
The non-collagenous component of interstitial extracellular matrices, including glycoprotein like fibronectin and elastin.
Identifier: GO:0140149
Parent terms: is a external encapsulating structure; part of solid phase of interstitial matrix
Child terms with annotated genes: elastic fiber (24); tenascin complex (1); matrilin complex (2); thrombospondin complex (3)
